Organism: Mus musculus
Source: Enrichr library Allen Brain Atlas
Set type: genes expressed above or below the brain average in a brain structure
Resource: http://www.brain-map.org/

Up-regulated or higher (301):
Ryr3 Sdc2 Col5a2 Dlx1 Arhgap36 Nudcd2 Smc5 Dcbld1 Pdilt Acp2 Duoxa1 Masp2 Shq1 NAT6 Degs2 Smtn Trp53rkb Aimp2 Sectm1b Acer3 Gpr174 Dock7 Pcsk1n Cbx5 Ccn4
Sptlc3 Pacrgl Adi1 Sla2 Ppox Insl5 Slc25a32 Calr3 Vma22 Islr Serping1 Cfd Sox11 Tapbpl Dnase2a Il17b Sdc4 Slc6a6 Miox Peg10 Hoxd10 D2hgdh Prr5 Sytl4 Mael
UGT2B28 Alkbh3 Pkd1l1 C16ORF52 Lrrc40 Bsx Baz2b Arl6 Ar Thsd1 Chpt1 Avp Alppl2 Mogat1 Pcdhb14 Ints9 Eaf2 Glod5 C3ORF52 Fastkd5 Washc4 Cdhr2 Cartpt Oxnad1 Cd63
Meox2 Nupr1 Tmem161b Mtmr10 Slc17a2 Lztfl1 Il4 Dnajc16 Fezf1 Fzd5 Htr6 Nlrp5 Gsta3 Arr3 Rabl2 Rnf170 Tnrc6a Slc22a13 Haus4 Asb4 Slc35e4 Gna15 Slc33a2 Zfp128 Plek2
Rnf138 C6ORF211 Cideb Coq8b Smc1b Oxt Gpr35 Cdk20 Me2 Cul7 C19ORF47 Lman1l Nlrx1 G3bp1 Gca C11ORF91 Vil1 Sardh Zfyve19 Efhd1 Scara5 G6pc1 Fbxl12 Fbxo8 Magel2
Gatc Taf9b Dpm3 Tmem176b Lox Nr5a1 Egf Med27 Ghrhr Itln1 Pts Tmem209 Arg1 Chtf18 Rnps1 Grap2 Klkb1 Myo1f Kiss1 Eno4 Galm Lrtm1 Nkain4 TAS2R40 Slc5a11
Derl2 C19ORF43 Pmch Pdik1l Akr1b10 Tmprss11d Ufsp1 C2ORF49 Hdac7 Cln3 Mrgprx2 Sell Dio2 Atoh1 Rnh1 C14ORF119 Pold2 Mogat2 Efna5 Agrp Nipsnap3a Rpl12 Nt5dc2 Adamts1 Tmem176a
Prkd3 Slamf1 Accs Rsu1 Lars2 Il13ra1 Sgpp1 Tex28 Ung Ifit1bl2 Kif18a Crabp1 Myoz1 Gpx3 Myl12b Mpzl2 Plxnc1 Cxcl13 Cetn3 Cyp26a1 Crip1 Cpa1 Isl1 Cnn2 Chrm5
Rab27a Retn Esr1 Cldn22 Ets2 Trim28 Gpc3 Gpc4 Cited1 Art4 Gabrq Pomc Fcgr2b Zfp346 Pou2af1 Itih3 C21ORF62 Atg10 Shroom1 Abcc9 Hdc Fbxo32 Fcer1g S100a6 Pard6g
C2ORF68 C11ORF85 Ssbp4 P3h1 Tgfbr1 Clcc1 Plcd1 Zbp1 Ripk3 Rnf139 Tbrg4 Ears2 Camsap1 Mybpc2 Hook3 Enkur APOBEC3B Pgr Ralgps2 Adat2 SERPINA3 Plagl1 Plac8l1 Arpc1b Emp3
Cd86 Vkorc1 Ccnb1 Birc5 Cav1 Popdc1 Lrrc42 Adcyap1 Hes7 Rpp21 Pcdhb2 Plac1 C8ORF37 Aadac Wif1 Fam53a Prpsap1 Rnase9 Txnrd2 Crabp2 Hemgn Lamb2 Frg1 Peli2 Otp
F3 Cst11 Ccne2 Zscan10 Amigo2 Mycbpap Zfp263 Mpo Hyal1 Frzb Esyt3 Slc2a4 Csta1 Tnfrsf11b Gpr101 Sft2d2 Riok1 Stat5b Axl Foxb1 Prmt6 Bcl2l10 Recql5 Mlc1 Odad1
Psmg2

Down-regulated or lower (300):
Rab11fip5, Cadps, Slc45a1, Ndufa9, Tmem25, Dock9, Cdk16, Higd2a, CDK11A, Nsmce2, Ywhag, Ccdc124, C1ORF131, Ncapd3, Smchd1, Ccdc91, Fxr1, Rabep1, Nacc2, Ppp1r1b, Usp31, Depdc5, Qrich1, Ubqln4, Hcfc1r1,
Dync1li2, Hectd1, Pcdhb6, Taldo1, Sgk1, Ndufa10, Hspd1, Mtg1, Nudt19, Srm, Coxfa4, Acvrl1, Heg1, Eef2, Vwc2l, Fam110b, Lrrc59, Arhgef3, C18ORF32, Ppib, Nipa1, Letm1, Max, Dnaja2, Tlk1,
Arhgef11, Ccni, ZNF397, Extl2, Epha10, Map1lc3b, Cadm4, Tpr, Wdr7, Ptges, C14ORF2, Surf1, Polg, Adamts4, Nup188, Ipo7, Ebag9, Mrpl34, Trappc8, Reep1, Atp5mg, Sgcb, Trnp1, Tnks, Llgl1,
Pttg1, Plxnb3, Park7, Mrs2, Plekhm2, Timm44, Fbxw7, Gopc, Ccdc92, Timm17a, Mapk8, Ctr9, Kcna1, Kctd3, Star, Atxn7l3, C1ORF27, Fhip2b, Ltb, Mgst3, Cul3, Mob4, Eml1, Meis2, Dynlt3,
Nrip3, Retreg3, Srgap2, Oxr1, Ipo8, Ints5, Tufm, Lpcat4, Tmcc1, Tmem98, Pds5a, Mdga1, Rnf220, Dffb, Khdrbs1, Asxl2, Arpc2, C3ORF17, Fgf12, Lin52, Cerk, Ptgfrn, Kdm3b, Kmt5a, Opa1,
Phldb1, Selenom, Necab3, Nup85, Purb, Rhot1, Tshz1, KIAA1217, Dstyk, Fn3k, Igf1r, Akr1e1, Klf13, Evi5, Slc25a25, Tulp1, Pdhb, Sgtb, Gucy1a2, KIAA0226, Slc24a2, Dld, C11ORF87, Pitrm1, Ndufb6,
Atp5mk, Virma, Asb13, Acbd5, Rapgef1, St13, Adgrl1, Atp5f1a, Rassf3, Hmx2, Ndufv1, Psmc1, Capn5, Ccdc85b, Haao, Ppp2r2d, Tbc1d5, Mrpl3, Napg, Rnf157, Mphosph8, Strbp, Myo18a, Acox3, Rnf103,
Galnt6, Hexim1, Cacng7, Rnf146, Tyro3, Insig2, Inpp5j, Acta2, Fkbp2, Rims1, Acot13, Ppp5c, Stam, Fam131b, Iscu, Prdx5, Nkiras1, Prrt3, Rimkla, Trim35, Gspt1, Fabp2, UQCRHL, Pex5l, Tecpr2,
Cntnap1, Spsb3, Fbxo34, Bckdhb, Borcs8, Parp1, Ugcg, Cisd1, Xab2, Pptc7, Atg4c, Ccdc88a, Zfp212, Ptprb, Sgf29, Naxe, Rab4a, Fbxo7, Scn8a, Tank, Pgp, Sack1d, Jsrp1, Purg, Ttll7,
Cdk8, Dlst, Pdhx, Atp5mc3, Mrps18a, Psme4, Asxl1, Rcbtb1, Sult4a1, Asap2, Atp2b2, Ddx1, Lgi3, Glrx, Mrpl49, Slc6a8, LOC101928220, Abcg1, Pigq, Strn, Cox6a1, Cox5a, Psmd13, Ppp2r2a, Lgmn,
Megf9, Wars1, Pde4a, Mypop, Stmn2, Tpi1, Cltc, Kif3c, Mrpl54, Psmc6, Specc1, Cdh20, Krt222, Ndrg4, Popdc3, Sord, Krt12, ZNF398, Ahcyl1, Ppp1cb, Cog6, Cplx1, Ttc33, Eno3, Ier5l,
Iffo1, Zfp385b, Rps19bp1, Polr1e, Abcf2, Phactr3, Supv3l1, Ppp1r37, Trim37, Mgat5b, Tradd, Impa1, Ehd2, Ckm, Sdhd, Pdzd2, Tsks, Lin7b, Got2, Zfp329, Psip1, Klhl4, Ube4b, Ranbp1, Dipk1b

Set: basal part of terminal hypothalamus
